# FAM172A

Organism: Homo sapiens
Source: miEAA, NPInter mature

microRNAs (9):
- hsa-miR-583
- hsa-miR-147a
- hsa-miR-548d-3p
- hsa-miR-137-3p
- hsa-miR-574-3p
- hsa-miR-122-3p
- hsa-miR-1279
- hsa-miR-2115-3p
- hsa-miR-218-1-3p
